Gene set: SLR23
Species: Homo sapiens
Database: Harmonizome dataset DepMap CRISPR Gene Dependency
Description: cell line derived from kidney (Cancer Cell Line Encyclopedia)
Link: https://depmap.org/portal/cell_line/ACH-000246
Set type: cell line
Association: gene-cell line associations by sensitivity of cell line to gene knockdown
Measurement: relative cell proliferation

Genes (341):
USP42, EDEM3, ZFHX4, OMA1, USP48, SLC39A9, TMEM263, SEC23IP, C2CD4A, TM9SF3, ZNF526, KCNT1, TRIP11, CARD10, GSTA1, TMED7, PRKCI, PRSS36, EDC3, SLC26A11, PCDHA13, PAX2, CSK, ITGB3, USP3,
FGF21, APBB1IP, SRC, LRRN2, SPATA45, CENPQ, LILRB2, ACTC1, DDX31, PSPN, PRDX1, PARD3, CCDC181, ZFAND6, EFR3B, DOK3, CDPF1, RASA4B, AGBL4, ASPSCR1, EFNA5, LKAAEAR1, EZH2, SET, B4GALT5,
UPK2, KDM6A, IQCE, FANCA, RNF41, SIAH1, IPO5, GNA15, GNGT2, TP53BP2, HIF1AN, NFE2L1, MROH7, CEP95, ZNF213, GNB2, PIK3CB, SURF4, ADNP, KHDRBS1, CORO1C, TNS3, CXXC5, POLE4, CEP152,
PARD6B, CTXN3, ZNF836, CCL25, RAB1A, DNAI3, KRT6C, OXCT2, RNF126, SMAGP, IFNA21, NHEJ1, SIK2, BRWD1, TDP2, ALG12, OR51B4, TRAPPC12, PKD2L1, SBNO2, KIF1A, ZNF114, ASAP1, PIN1, C12orf56,
FAM135A, POU2F1, BCAR1, KRTAP9-9, PIAS4, OR6B3, SLPI, PAK2, NPDC1, CTBP2, STK11, F11R, VEZF1, AHSP, CCDC120, ZYX, AEBP2, PCDHA10, OR51I2, H4C9, RNF25, KLHL9, B3GALNT2, ACSF2, NBN,
MDH1, RAB40B, CEP135, PARP16, HNF1B, RASSF8, MYL4, NGLY1, MIEF1, GCM2, HHAT, C5, RASSF5, SLC7A14, RLF, WRAP73, OR13C4, TRAPPC2L, HYAL3, TRIO, TFCP2, STK40, PARP1, WDR89, CRB3,
BCL10, TRABD, PRNP, PLIN4, YIF1B, PSG11, CEP295, PRSS27, DLG5, ZBTB44, PDCD1, DAZAP1, OR11H4, DNAJC21, MYADM, GYG1, GJA9, SAR1A, IFNA6, TEX29, PDSS2, PSME1, TRPV1, CNKSR2, CPSF7,
DMAC1, PMEL, NAGK, SPG11, PCM1, POC1A, SHISAL2A, MKRN2, CENPF, E2F4, DUSP1, SPATA6, DGAT1, FANCE, SLC2A3, SEC11A, AUNIP, ORM2, ELMO3, BLZF1, DSCC1, HIGD1C, FGD1, ATXN7L3, ADRM1,
GCAT, PAN2, ZFAND3, PPP1R3B, ADK, MBTD1, FTMT, ERCC6L, PXN, TNF, AKIRIN1, METTL8, CHCHD5, MYRF, FAF1, DKKL1, CASP1, PPP3CC, ZFPM2, NOTCH3, SLC38A4, NUBPL, DHX35, TMEM106C, CIRSR,
RBPMS, VIT, POFUT2, WFDC1, VPS37C, RAD23B, AARD, TMCO6, ITSN1, ZNF879, SUMO1, PRPF40B, ZNF623, OR13C9, TRAPPC13, ATRX, PPM1D, PSME3, PTPN20, DND1, PYGO2, FAAP24, TMC7, COL3A1, CLCNKB,
ARHGAP29, ARMC5, NDUFA1, C5orf34, ATP6V1B1, MCPH1, USP1, SP2, OGA, CCND3, TMEM235, CRYZ, MBIP, HNRNPA2B1, CDH2, TXNDC12, CCL4, ETV3L, SLC25A28, POLE3, RAC3, BSX, COG2, ZNF674, PDE12,
SCHIP1, SLC11A1, GAL3ST1, SEPTIN9, MON2, DYNLT5, FAM186A, PRCP, MORF4L2, LCE3E, UFSP2, TNKS, ASIC1, SPICE1, RHBDL2, TAAR8, ID4, NDUFV2, DET1, ECSIT, ALOX12, RAB40A, GOLGA7B, AKNA, BMP8B,
DDI2, BRCA1, FAM193B, TXNDC11, CHRNE, ANKS3, CARD9, NEK2, RFX2, ZFP36L1, RPRML, OR52K1, ZBTB18, BRAP, SQSTM1, BTNL3, OR6C70, MRPL22, POU6F1, HCCS, SLC39A5, DIRAS1, TRMT44, CSRNP3, CCS,
LCN6, PIPOX, SLC25A31, C19orf25, C2CD4D, BRD1, ACHE, GPR142, OR4D10, SUSD4, CEP43, ZNF511, RLIM, IGFBP6, CCDC17, G3BP1
